Set: PMC6742600-mmc2.xlsx-S2A Up-regulated-Unnamed 0
Species: Homo sapiens
Database: Enrichr library Rummagene signatures
Study: PMC6742600
Set type: gene sets mined from supplementary tables of open-access papers
Resource: https://rummagene.com/

Labelled up (427):
ABCC4, ACAA1, ACADM, ACAP1, ACAT1, ACOT7, ADCYAP1, ADGRE2, ADGRE5, AGK, AHSA1, AIF1, ALDH1A1, ALOX12, ALOX5, ANK1, ANXA4, APBB1IP, APOBEC3B, APOBEC3D, APOBEC3F, APOBEC3G, APOBEC3H, APTX, ARHGAP25,
ARHGAP9, ARHGDIB, ARHGEF6, ARID5A, ARMC8, ARV1, ASAH1, ASPNAT, ATG4C, ATG4D, ATP2A3, ATP5MC1, ATP6AP1, ATP6V0B, AURKAIP1, BAG1, BAZ1A, BCL2L11, BCL3, BID, BLVRA, BLVRB, BOLA3, C1QBP, CAT,
CCDC125, CCDC137, CCDC69, CCND3, CCNH, CD300A, CD33, CD44, CD48, CD53, CD55, CD82, CDCA5, CDK4, CELF2, CENPV, CERKL, CFAP161, CFAP210, CFP, CHD3, CHPT1, CKB, CKS2, CLEC11A,
CMBL, CMPK1, CMPK2, CNDP2, COMMD8, COMTD1, COPS3, CORO1A, CPVL, CSF1R, CST3, CTAGE1, CTAGE15, CTAGE4, CTAGE6, CTAGE8, CTAGE9, CYC1, CYCS, CYRIA, DCPS, DCXR, DDX39A, DEF8, DHCR24,
DKC1, DNAJC9, DNMT1, DNPH1, DOCK5, DPP3, DTX3L, DUT, EBNA1BP2, ECE2, EEF2KMT, EFHC2, EIF2AK2, EIPR1, EPSTI1, FAH, FAM110A, FAM117A, FAM86B1, FAM86B2, FARSA, FBL, FCER1G, FERMT3, FKBP1B,
FKBP4, FOXN2, FXN, FYB1, GABRE, GAD1, GAK, GAL, GALC, GAPT, GATA1, GINS1, GLA, GMNN, GMPR, GP9, GPATCH4, GTF3A, GUSB, GYPA, GYPB, GYPE, HACD1, HACD4, HADH,
HBA1, HBA2, HBE1, HBG1, HBG2, HBQ1, HBZ, HCLS1, HCST, HDHD3, HGF, HIRIP3, HMGN5, HPRT1, HSH2D, HSPBP1, HSPD1, HSPE1, HYAL3, IFI27, IFI27L1, IFI27L2, IFIT1, IFIT1B, IFITM1,
IFITM2, IFITM3, IL2RG, IMP4, INPP5D, IRAG2, IRF7, ISG15, ITGA2B, ITM2A, IVD, JTB, KAT5, KATNB1, KCNH2, KIF15, KIF21B, KLF1, LAP3, LCP1, LGALS9, LGALS9B, LGALS9C, LMO4, LRRC58,
LRRC8D, LST1, LYN, LYSMD2, LYZ, MAK16, MAPKAPK3, MATK, MAX, MBP, MDH2, MED27, METTL1, MGST1, MIA2, MPHOSPH6, MPO, MPV17L2, MRM2, MRPL12, MRPL18, MRPL21, MRPL27, MRPL37, MRPL4,
MRPL48, MRPS12, MRPS15, MRPS34, MRRF, MRS2, MS4A3, MSRB1, MT1X, MT2A, MTFP1, MTHFD1, MTHFD2, MX1, MX2, MYB, MYD88, MYL4, N4BP2L1, NAA38, NAT10, NCAPG, NCAPH, NCF4, NCKAP1L,
NDC1, NDUFAF8, NDUFS7, NFE2, NHERF1, NIP7, NIT2, NME1, NMRAL1, NOLC1, NOP16, NOP2, NOSTRIN, NQO2, NT5M, OAS3, OSBPL6, PA2G4, PAK1IP1, PARP12, PARP3, PARP9, PCLAF, PCNA, PDGFC,
PDSS1, PGAP2, PGP, PIK3AP1, PIK3CG, PIM2, PLAC8, PLCG2, PLEK, PLIN2, PLSCR1, PLTP, PLXNC1, PNPT1, POLR3K, PPA1, PPIF, PRG2, PRG3, PRKAR2B, PRMT3, PRSS57, PRTN3, PSD4, PSMB8,
PSMG1, PSTPIP2, PTDSS1, PTDSS2, PTGES2, PTGS1, PTK2B, PTMA, PTPN6, PUM3, QPRT, R3HDM4, RAB38, RAB8A, RAC2, RASAL3, RASGRP2, RASSF1, RBM28, RCL1, REEP4, RELN, RGS1, RGS10, RGS18,
RHCE, RHD, RIGI, RNASEH2B, RNASEL, RNF126, RPL17, RPL22L1, RPS6KB1, RRP9, RTKN2, RUNX1, SASH3, SCN7A, SCO1, SDHA, SDHAF3, SDHB, SEC22C, SERPINB1, SERPINB6, SERPINF1, SH2D2A, SIGLEC6, SLC22A16,
SLC27A2, SLC30A10, SLC38A1, SLC38A5, SLC38A6, SLC39A3, SLC43A3, SLC5A6, SMAP2, SMARCA2, SMIM1, SMIM10L1, SMIM24, SPI1, SPN, SQOR, SRGN, STAP1, STAR, STAT1, STAT5A, STING1, STK17B, STK4, STXBP2,
SUV39H1, TAGLN2, TALDO1, TBCC, TDG, TDRD9, TEC, TENT2, TENT5C, TESC, TESMIN, TEX30, TFDP2, TFRC, THEM4, THEMIS2, TIMCC, TIMM10, TIMM10B, TIMM29, TIMP3, TNFAIP8, TOE1, TOMM5, TP53RK,
TRIM14, TRIM25, TRIM58, TRIM6, TRMT1, TSR1, TST, TUBA4A, TWNK, TYROBP, UCP2, UNC13D, UQCC4, UROD, USP18, USP41P, UTP4, UVRAG, VPS4A, VRK2, WDR12, XAF1, XBP1, XPOT, YDJC,
YIF1B, ZBTB16
